# positive regulation of sarcomere organization

Organism: Sus scrofa
Source: Gene Ontology annotations
Aspect: biological process
Evidence codes: IEA electronic annotation

Any process that increases the rate, frequency or extent of myofibril assembly by organization of muscle actomyosin into sarcomeres. The sarcomere is the repeating unit of a myofibril in a muscle cell, composed of an array of overlapping thick and thin filaments between two adjacent Z discs.

Genes annotated directly (3):
- PROX1 (prospero homeobox 1): involved in, IEA
- BMP10 (bone morphogenetic protein 10): involved in, IEA
- EDN1 (endothelin 1): involved in, IEA

Identifier: GO:0060298
Synonyms: positive regulation of sarcomere organisation
Parent terms: is a positive regulation of striated muscle cell differentiation; is a positive regulation of cytoskeleton organization; is a regulation of sarcomere organization; is a positive regulation of supramolecular fiber organization
Regulates: positively regulates sarcomere organization
